Structure: Epra
Species: Caenorhabditis elegans
Database: Alliance of Genome Resources curated wild-type expression
Description: embryonic cell
Identifier: WBbt:0006321
Parent terms: is a E lineage cell; is a embryonic cell

Genes expressed here (11):
- elt-2 (Transcription factor elt-2): (Nematoda Life Stage, immunohistochemistry) PMID:9659934; (Nematoda Life Stage, RNA in situ) PMID:9659934; 1 more
- F22B7.9 (uncharacterized protein): (Nematoda Life Stage, in situ reporter) PMID:7581455
- F53H8.3 (Major facilitator superfamily (MFS) profile domain-containing protein): (Nematoda Life Stage, in situ reporter) PMID:11997343
- gsr-1 (Glutathione reductase, mitochondrial): (Nematoda Life Stage, in situ reporter) PMID:27117030
- hlh-2 (Helix-loop-helix protein hlh-2): (Nematoda Life Stage, immunohistochemistry) PMID:9187144
- med-1 (GATA-type domain-containing protein): (Nematoda Life Stage, in situ reporter) PMID:11463373
- nhr-79 (Nuclear hormone receptor family member nhr-79;Nuclear receptor domain-containing protein): (Nematoda Life Stage, in situ reporter) PMID:11997343
- pha-4 (Defective pharyngeal development protein 4): (Nematoda Life Stage, in situ reporter) PMID:18587405; (Nematoda Life Stage, RNA in situ) PMID:8812130
- rsks-1 (Ribosomal protein S6 kinase beta): (Nematoda Life Stage, in situ reporter) PMID:11997343
- srh-2 (G protein-coupled receptor;Serpentine Receptor, class H): (Nematoda Life Stage, immunohistochemistry) PMID:7781887
- unc-32 (V-type proton ATPase 116 kDa subunit a 1): (Nematoda Life Stage, in situ reporter) PMID:7581455
